Gene list: prx
Organism: Homo sapiens
Source: Harmonizome dataset GeneRIF Biological Term Annotations
Set type: biological term
Association: gene-biological term associations from literature-supported statements describing functions of genes
Measurement: association by literature curation
periaxin. This gene encodes a protein involved in peripheral nerve myelin upkeep. The encoded protein contains 2 PDZ domains which were named after PSD95 (post synaptic density protein), DlgA (Drosophila disc large tumor suppressor), and ZO1 (a mammalian tight junction protein). Two alternatively spliced transcript variants have been described for this gene which encode different protein isoforms and which are targeted differently in the Schwann cell. Mutations in this gene cause Charcot-Marie-Tooth neuoropathy, type 4F and Dejerine-Sottas neuropathy. [provided by RefSeq, Jul 2008] (NCBI Entrez Gene Database, 57716)

Genes (16):
- PRDX1 (peroxiredoxin 1)
- GDAP1 (ganglioside induced differentiation associated protein 1)
- PDGFA (platelet derived growth factor subunit A)
- SRXN1 (sulfiredoxin 1)
- MTMR2 (myotubularin related protein 2)
- PDGFRA (platelet derived growth factor receptor alpha)
- SESN2 (sestrin 2)
- HDAC6 (histone deacetylase 6)
- TXN (thioredoxin)
- PRX (periaxin)
- TNC (tenascin C)
- PRDX2 (peroxiredoxin 2)
- PRDX4 (peroxiredoxin 4)
- PRDX3 (peroxiredoxin 3)
- TNFSF10 (TNF superfamily member 10)
- MAPK14 (mitogen-activated protein kinase 14)
